Organism: Homo sapiens
Source: miEAA, NPInter mature

microRNAs (18):
- hsa-miR-9-5p
- hsa-miR-362-5p
- hsa-miR-365a-3p
- hsa-miR-454-3p
- hsa-miR-370-3p
- hsa-miR-152-3p
- hsa-miR-365b-3p
- hsa-miR-3666
- hsa-miR-382-5p
- hsa-miR-205-5p
- hsa-miR-670-5p
- hsa-miR-543
- hsa-miR-301b-3p
- hsa-miR-4295
- hsa-miR-130a-3p
- hsa-miR-500b-5p
- hsa-miR-301a-3p
- hsa-miR-130b-3p

microRNA set: RP11-96K19.2
